polycystic ovary syndrome
Homo sapiens, Harmonizome dataset GWASdb SNP-Disease Associations

A complex disorder characterized by infertility, HIRSUTISM; OBESITY; and various menstrual disturbances such as OLIGOMENORRHEA; AMENORRHEA; ANOVULATION. Polycystic ovary syndrome is usually associated with bilateral enlarged ovaries studded with atretic follicles, not with cysts. The term, polycystic ovary, is misleading. (Experimental Factor Ontology, EFO_0000660)

Link: http://jjwanglab.org/gwasdb/gwasdb2/gwasdb2/go_trait/DOID:11612
Set type: disease
Association: gene-disease associations by manual GWAS curation
Measurement: genetic association by data aggregation from genome-wide association and other genetic association studies

Genes (24):
THADA YAP1 ERBB3 HMGA2 LHCGR DENND1A CDK2 AOPEP FSHR INSR VCAN GPC6 ZBTB20 NDFIP2 IFT81 SMAD3 PRKN ATP2A2 ST3GAL4 KIAA1217 NKAIN2 FAM216A GLI3 RAD9B
